# NOBOX (NOBOX oogenesis homeobox)

Organism: Homo sapiens
Source: ChEA3 tissue library, skin
Content: genes co-expressed with the factor in samples of this tissue

Co-expressed genes (300):
OR2B3 RP11-484M3.5 TRMT112P6 RPS4XP3 ACTRT2 RPL6P27 HM190170.1 RPL37P2 RPSA2 RPS27P29 TAAR8 GU182352.1 PTMAP2 OR10H3 AC104306.1 RP1-31B8.1 OR1A1 OR5AN1 MAGEB6B RP11-151H2.3 OR7D1P KIF2B OR8U3 RP11-163I18.2 AF213884.1
OR51L1 KRTAP13-3 OR8H3 RP11-212J19.1 AQP12B OR8K3 HTR1E IPO7P2 LGALS13 RP11-498M14.2 OR1D2 OR7E91P OR1S2 OR1D4 RPS26P6 PPBPP1 OR4D6 IGLVI-38 RP11-432M8.1 OR4K17 ACTRT1 UBTFL2 OR51D1 RP11-554D14.1 CIMIP4
TAS1R2 FAM166AP1 OR13F1 CCER1 IL20RB RAET1G BIN2P2 OR2W5 DEFB128 OR4D11 RP11-26H16.4 TAAR6 RP11-467L19.6 ADAM6 AC096579.13 GJA10 AC108059.1 RP11-7G12.2 SUN5 RP11-294C11.1 C16orf78 RP11-82H13.2 KIR3DL3 SPPL2C RP1-272E8.2
AP1M2 OR4D2 TAS2R16 LRRC3C SUGCT CAMP NCR2 SIRPB2 OR5D2P PRM2 DASS-161H22.6 OR6N1 AC008694.3 ATP6V1G2-DDX39B LCN8 TGM7 LRIT1 RP11-62C3.10 NPAP1P6 OR1L1 OR4S1 OR6C74 CPA5 GJA8 BTG4
RP11-536C10.14 ELOB SLC2A7 CEACAM18 SPATA31E2P NLRP13 TAS2R60 XXBAC-BPG181B23.6 OR7E149P TRIM75 LYZL4 CYP2J2 APOBEC3H RP11-696N14.3 SAGE2P CSHL1 SLC20A1P1 FAM90A23 SALL4P5 KRTAP12-4 PRG3 OR10J1 SPRR2C OR6N2 MED15P3
OR10J3 TLR12P LRRC52 OR2G3 RTP5 OR5L2 RP11-1H8.6 GDF2 VGLL1 BSPH1 OR7E62P COX6B1 OR13C5 PTH OAS1 BCAP31 FAM170B OR4K5 OR2G2 PRAMEF22 EIF6 TRAV8-7 DHRS1 OR7C2 RP11-296A16.1
CXorf51A PRDX2 RP3-357I16.1 OR4C14P CTD-2555K7.3 AP000351.1 OR7G1 UBE2L6 OR10Z1 CTSC DRAXINP1 OR56B3P OR4N4 POLR1C DUSP21 PTMAP5 GJB5 MOS ZP4 TRAV9-1 OR51A2 OR4Q1P IGLV3-2 UGT1A3 PDZK1IP1
UFD1 OR5M2P DEFB125 KRT17P2 OR4N5 OR2V2 SAA2-SAA4 ROMO1 PPIE BOD1P1 H3P26 UQCC2 CBX1P4 ELL3 IMP3P1 RP11-392L5.2 MRGPRX3 SLAMF6P1 PSME1 RP11-424E7.3 HMGCL RP11-432M8.10 MRPL24 IGLJ4 TMEM174
SAPCD2P1 OR5M9 CTD-3187F8.6 OR5D18 GAST RP11-616M22.10 OR4D5 USP18 PNPLA4 OR6Q1 OR1A2 RP11-583F24.3 PVALEF RP11-983G14.5 NDUFC2-KCTD14 LIN28AP1 IL19 PSENEN OR4C50P NR2C2AP SAA4 OR13D1 GOLT1A COX6A1 PPCDC
RP11-548K12.10 OR52E1 OR7G3 CIAPIN1 SAA1 OR56B1 ECE2 KCNK18 RP11-805L22.1 SAA2 RP11-544M22.13 DQX1 GMPR2 RP11-281H11.2 SMIM23 TMEM248P1 RP11-605F14.2 TPI1 AKAP4 BPIFB3 CRP OR51F2 NSMCE1 OR2Z1 ZSCAN5C
COX5BP8 OR6T1 IGLVV-66 TRPV5 AC171558.2 RP11-112J1.1 LDAF1 ALOX5AP RPS19 OR6C4 RP11-508N22.11 SPO11 CHMP4A SSX19P AC006548.26 DEFB129 RP11-411B6.6 AC092421.1 SLC2AXP1 SYCE3 MICOS10-NBL1 OR9Q2 OR3A4P NDUFA9 AC005255.5
SLC29A4P1 OR51A7 S100A2 LL22NC03-24A12.8 FAM47DP RP11-149F8.4 IQCF4P DEFB123 DUX4L45 OR2J2 U82671.8 TRIML2 CDK5RAP1 CA2 HTR5A SCNM1 ATP5ME OR52J3 RP11-547L9.1 GPR101 MEF2AP1 ANXA8 IFITM1 CCDC51 ABCD1P2
